Organism: Canis lupus familiaris
Source: Gene Ontology annotations
Aspect: molecular function
Evidence codes: IEA electronic annotation

Genes annotated directly (1):
- PSAP (prosaposin): enables, IEA

GO term: ganglioside GM3 binding
Binding to ganglioside GM3.
Identifier: GO:1905575
Parent terms: is a monocarboxylic acid binding; is a ganglioside binding
